# 5'-deoxynucleotidase activity

Organism: Canis lupus familiaris
Source: Gene Ontology annotations
Aspect: molecular function
Evidence codes: IBA biological aspect of ancestor; IEA electronic annotation

Catalysis of the reaction: a 2'-deoxyribonucleoside 5'-phosphate + H2O = a 2'-deoxyribonucleoside + phosphate.

Genes annotated directly (2):
- HDDC2 (HD domain containing 2): enables, IEA; IBA
- NT5E (5'-nucleotidase ecto): enables, IEA

Identifier: GO:0002953
Parent terms: is a 5'-nucleotidase activity
